ZHX1 (Homo sapiens): relations recorded in curated interaction databases

ZHX1 interacts with AGXT (BIND) [PMID 15383276]; AKR1C3 (IntAct/BioGRID) [PMID 16169070]; AKT1 (IntAct/BioGRID) [PMID 21900206]; ATXN1 (IntAct/BioGRID) [PMID 12659632, 16713569, 32814053]; BARD1 (BIND/IntAct/BioGRID) [PMID 15383276]; BCL2L1 (IntAct/BioGRID) [PMID 21900206]; BHLHE40 (IntAct/BioGRID) [PMID 16169070]; BID (IntAct/BioGRID) [PMID 21900206]; BRCA1 (IntAct/BioGRID) [PMID 29656893]; CAPZB (BioGRID) [PMID 35271311]; CHD3 (BIND/IntAct/BioGRID) [PMID 15383276]; CREB1 (IntAct/BioGRID) [PMID 20936779]; CREBBP (BioGRID) [PMID 28680062]; CSNK2A1 (IntAct/BioGRID) [PMID 16169070]; CSNK2B (BioGRID) [PMID 35271311]; DDX39B (BIND/IntAct) [PMID 14667819]; DLST (IntAct/BioGRID) [PMID 16169070]; DNMT3B (IntAct) [PMID 17303076]; DSG3 (BIND) [PMID 15383276]; DYNLL1 (IntAct/BioGRID) [PMID 16169070]; EFNA2 (BioGRID) [PMID 12659632]; ELAVL1 (BioGRID) [PMID 19322201]; ELF4 (IntAct/BioGRID) [PMID 35140242]; ELK3 (IntAct/BioGRID) [PMID 35140242]; ELL (BioGRID) [PMID 12659632].
ZHX1 interacts with ESR1 (IntAct/BioGRID) [PMID 31527615]; FBXO38 (BioGRID) [PMID 30804394]; FEV (IntAct/BioGRID) [PMID 35140242]; GADD45A (IntAct/BioGRID) [PMID 21900206]; GNG11 (IntAct/BioGRID) [PMID 16169070]; GSK3B (IntAct/BioGRID) [PMID 21900206]; H3-3A (BioGRID) [PMID 36089195]; H3-3B (BioGRID) [PMID 36089195]; HDAC1 (BioGRID) [PMID 35271311]; HDAC2 (BioGRID) [PMID 35271311]; HNF4A (IntAct/BioGRID) [PMID 35140242]; HNRNPCL2 (BioGRID) [PMID 33961781]; HSPE1 (IntAct/BioGRID) [PMID 16169070]; HTT (IntAct) [PMID 32814053]; IDH1 (IntAct/BioGRID) [PMID 16169070]; KLF12 (IntAct/BioGRID) [PMID 35140242]; KLF15 (IntAct/BioGRID) [PMID 35140242]; KLF16 (IntAct/BioGRID) [PMID 35140242]; KLF3 (IntAct/BioGRID) [PMID 35140242]; KLF8 (IntAct/BioGRID) [PMID 35140242]; LAMA4 (IntAct/BioGRID) [PMID 16169070]; LHX3 (IntAct/BioGRID) [PMID 35140242]; LHX4 (IntAct/BioGRID) [PMID 35140242]; LHX9 (IntAct/BioGRID) [PMID 26186194, 28514442, 33961781]; LYAR (IntAct/BioGRID) [PMID 16169070].
ZHX1 interacts with MPHOSPH6 (IntAct/BioGRID) [PMID 16169070]; NACA (IntAct/BioGRID) [PMID 16169070]; NFIC (IntAct/BioGRID) [PMID 35140242]; NFYA (BIND/BioGRID) [PMID 10441475, 10571058]; NR3C1 (IntAct) [PMID 20195357]; NUP43 (BioGRID) [PMID 37689310]; PAFAH1B3 (IntAct/BioGRID) [PMID 16169070]; PAX2 (IntAct/BioGRID) [PMID 35140242]; PAX6 (IntAct/BioGRID) [PMID 35140242]; PEX14 (IntAct/BioGRID) [PMID 16169070]; PIAS4 (BIND/IntAct/BioGRID) [PMID 15383276]; PIGC (IntAct/BioGRID) [PMID 16169070]; PNP (IntAct/BioGRID) [PMID 16169070]; PRPF40A (BIND/IntAct/BioGRID) [PMID 15383276]; PSMD11 (IntAct/BioGRID) [PMID 16169070]; RBBP4 (BioGRID) [PMID 35271311, 37689310]; RBBP7 (BioGRID) [PMID 37689310]; RIOK1 (BioGRID) [PMID 35271311]; SAT1 (IntAct/BioGRID) [PMID 16169070]; SERPINB9 (IntAct/BioGRID) [PMID 16169070]; SOX5 (IntAct/BioGRID) [PMID 35140242]; SUMO1 (BioGRID) [PMID 16524884]; SUMO2 (BioGRID) [PMID 16524884]; TAL1 (BioGRID) [PMID 15383276]; TALDO1 (BIND/IntAct) [PMID 15383276].
ZHX1 interacts with TARDBP (IntAct/BioGRID) [PMID 16169070]; TERF1 (IntAct/BioGRID) [PMID 16169070]; TNFRSF10C (IntAct/BioGRID) [PMID 16169070]; TOLLIP (IntAct/BioGRID) [PMID 16169070]; TP53 (BIND/BioGRID) [PMID 15383276]; UBC (BioGRID) [PMID 23314748]; UBE2I (BioGRID) [PMID 21988832, 23686912]; UTP3 (IntAct/BioGRID) [PMID 16169070]; VIM (BIND/IntAct/BioGRID) [PMID 15383276]; WDR33 (IntAct/BioGRID) [PMID 16169070]; WDR83 (IntAct/BioGRID) [PMID 26186194, 28514442, 33961781]; XPO4 (BioGRID) [PMID 22939629]; YY1 (IntAct/BioGRID) [PMID 35140242, 35271311]; ZBED1 (BioGRID) [PMID 27068747]; ZHX2 (IntAct/BioGRID) [PMID 12741956, 26496610]; ZHX3 (BioGRID) [PMID 12659632]; ZIC2 (BioGRID) [PMID 33961781]; ZMYND11 (IntAct/BioGRID) [PMID 12659632, 21988832, 35044719]; ZNF33B (BIND/IntAct/BioGRID) [PMID 15383276]; ZNF653 (BioGRID) [PMID 33961781]; ZYX (BioGRID) [PMID 12659632].